regulation of epidermal cell differentiation
Rattus norvegicus, Gene Ontology annotations

Any process that modulates the frequency, rate or extent of epidermal cell differentiation.

Identifier: GO:0045604
Parent terms: is a regulation of epithelial cell differentiation; is a regulation of epidermis development
Regulates: regulates epidermal cell differentiation
Child terms with annotated genes: negative regulation of epidermal cell differentiation (17); positive regulation of epidermal cell differentiation (31); regulation of inner ear auditory receptor cell differentiation (10); regulation of keratinocyte differentiation (47)
Aspect: biological process
Evidence codes: IBA biological aspect of ancestor; IEA electronic annotation; ISO sequence orthology

Genes annotated directly (4):
- Keap1 (Kelch-like ECH-associated protein 1): acts upstream of or within, ISO
- Klf7 (KLF transcription factor 7): involved in, IEA; ISO
- Maff (MAF bZIP transcription factor F): acts upstream of or within, ISO | involved in, IBA
- Mafg (MAF bZIP transcription factor G): acts upstream of or within, ISO | involved in, IBA

Further genes annotated to more specific terms (64):
Abca12, Alox15b, Atoh1, Bmp4, Cd109, Cops3, Cyp27b1, Dll1, Dsg1, Dsp, Erbin, Errfi1, Esrp1, Etv4, Extl3, Ezh2, Foxc1, Gdf3, Grhl1, Hes1, Hes5, Hey1, Hey2, Hoxa7, Kdf1,
Krt14, Krt15, Krt36, Krt84, Macroh2a1, Macroh2a2, Med1, Mir125b1, Mir125b2, Msx2, Mycl, Mycn, Ncoa3, Nme2, Notch1, Numa1, Ovol2, Ovol3, Pkp1, Prkch, Ptch1, Ptch2, Reg3a, Reg3b, Reg3g,
Rock1, Rock2, Sfn, Sfrp4, Sgpp1, Shoc2, Sprr5, Srsf6, Sult2b1, Tp63, Trim16, Vdr, Zfp36, Zfp36l1
